congenital disorder of glycosylation type IIw
Xenopus laevis, Alliance of Genome Resources disease annotations

A congenital disorder of glycosylation type II that is characterized by liver dysfunction, coagulation deficiencies, and profound abnormalities in N-glycosylation of serum specific proteins and that has material basis in heterozygous mutation in the G6PT1 gene (SLC37A4), which encodes glucose-6-phosphate translocase, on chromosome 11q23.

Identifier: DOID:0051051
Synonyms: CDG2W
Parent terms: is a congenital disorder of glycosylation type II; is a autosomal dominant disease
Evidence codes: IEA electronic annotation

Associated genes (2):
- slc37a4.L (solute carrier family 37 member 4 L homeolog): implicated via orthology, IEA based on SLC37A4 (Hsa)
- slc37a4.S (solute carrier family 37 member 4 S homeolog): implicated via orthology, IEA based on SLC37A4 (Hsa)
